# ADP-ribosylglutamate-[protein] hydrolase activity

Organism: Caenorhabditis elegans
Source: Gene Ontology annotations
Aspect: molecular function
Evidence codes: IBA biological aspect of ancestor

Catalysis of the reaction: 5-O-(ADP-D-ribosyl)-L-glutamyl-[protein] + H2O = L-glutamyl-[protein] + ADP-D-ribose + H+.

Genes annotated directly (1):
- B0035.3 (Macro domain-containing protein): enables, IBA

Identifier: GO:0140293
Synonyms: ADP-ribosylglutamate hydrolase activity
Parent terms: is a hydrolase activity, hydrolyzing N-glycosyl compounds; is a catalytic activity, acting on a protein
